Gene list: Eicosapentaenoic Acid
Species: Homo sapiens
Database: Harmonizome dataset CTD Gene-Chemical Interactions
Link: http://ctdbase.org/detail.go?type=chem&acc=D015118
Set type: chemical
Association: gene-chemical associations by manual literature curation
Measurement: association by literature curation

Genes (41):
- DCD (dermcidin)
- SOD1 (superoxide dismutase 1)
- CYP2C9 (cytochrome P450 family 2 subfamily C member 9)
- STAT3 (signal transducer and activator of transcription 3)
- PTGS2 (prostaglandin-endoperoxide synthase 2)
- CAT (catalase)
- IL6 (interleukin 6)
- RELA (RELA proto-oncogene, NF-kB subunit)
- IL4 (interleukin 4)
- MMP10 (matrix metallopeptidase 10)
- CRP (C-reactive protein)
- ALB (albumin)
- CAV1 (caveolin 1)
- AKT1 (AKT serine/threonine kinase 1)
- CYP2C19 (cytochrome P450 family 2 subfamily C member 19)
- AGT (angiotensinogen)
- CAV3 (caveolin 3)
- MMP9 (matrix metallopeptidase 9)
- GCLC (glutamate-cysteine ligase catalytic subunit)
- MAPK1 (mitogen-activated protein kinase 1)
- ABCG1 (ATP binding cassette subfamily G member 1)
- IL1B (interleukin 1 beta)
- PPARG (peroxisome proliferator activated receptor gamma)
- APOB (apolipoprotein B)
- TNF (tumor necrosis factor)
- IL2 (interleukin 2)
- CASP3 (caspase 3)
- APLN (apelin)
- RB1 (RB transcriptional corepressor 1)
- ADIPOQ (adiponectin, C1Q and collagen domain containing)
- CYP3A4 (cytochrome P450 family 3 subfamily A member 4)
- SORT1 (sortilin 1)
- CYP2E1 (cytochrome P450 family 2 subfamily E member 1)
- MAPK8 (mitogen-activated protein kinase 8)
- MAPK3 (mitogen-activated protein kinase 3)
- CCL2 (C-C motif chemokine ligand 2)
- CYP1A2 (cytochrome P450 family 1 subfamily A member 2)
- MAPK9 (mitogen-activated protein kinase 9)
- CYP1A1 (cytochrome P450 family 1 subfamily A member 1)
- PPARA (peroxisome proliferator activated receptor alpha)
- TRPV1 (transient receptor potential cation channel subfamily V member 1)
